calcium ion import
Sus scrofa, Gene Ontology annotations

The directed movement of calcium ions into a cell or organelle.

Identifier: GO:0070509
Synonyms: calcium ion uptake
Parent terms: is a calcium ion transport
Child terms with annotated genes: calcium ion import across plasma membrane (11)
Aspect: biological process
Evidence codes: IBA biological aspect of ancestor; IEA electronic annotation

Genes annotated directly (1):
- CACNA1G (calcium voltage-gated channel subunit alpha1 G): involved in, IBA; IEA

Genes annotated directly: involved in, IBA (5):
- CACNA1A (calcium voltage-gated channel subunit alpha1 A)
- CACNA1B (calcium voltage-gated channel subunit alpha1 B)
- CACNA1C (calcium voltage-gated channel subunit alpha1 C)
- CACNA1F (calcium voltage-gated channel subunit alpha1 F)
- CACNA1I (calcium voltage-gated channel subunit alpha1 I)

Genes annotated directly: involved in, IEA (7):
TRPC4, SLC24A5, MCUR1, CACNA1H, CALHM2, SLC8A1, SLC24A2

Further genes annotated to more specific terms (9):
- TRPV4 (transient receptor potential cation channel subfamily V member 4)
- SLC24A4 (solute carrier family 24 member 4)
- TRPV1 (transient receptor potential cation channel subfamily V member 1)
- TRPM2 (transient receptor potential cation channel subfamily M member 2)
- TRPV3 (transient receptor potential cation channel subfamily V member 3)
- TRPV5 (transient receptor potential cation channel subfamily V member 5)
- CACNA1E (calcium voltage-gated channel subunit alpha1 E)
- CACNA1S (calcium voltage-gated channel subunit alpha1 S)
- TRPM1 (transient receptor potential cation channel subfamily M member 1)
